# voltage-gated monoatomic ion channel activity involved in regulation of presynaptic membrane potential

Organism: Bos taurus
Source: Gene Ontology annotations
Aspect: molecular function
Evidence codes: IEA electronic annotation

Voltage-gated ion channel activity, occurring in the presynaptic membrane, involved in regulation of presynaptic membrane potential. This is a key step in synaptic transmission, following the arrival of an action potential at the synapse.

Genes annotated directly (2):
- KCNA4 (potassium voltage-gated channel subfamily A member 4): enables, IEA
- SCN1A (sodium voltage-gated channel alpha subunit 1): enables, IEA

Identifier: GO:0099508
Synonyms: voltage gated ion channel activity involved in regulation of presynaptic membrane potential; voltage-dependent ion channel activity involved in regulation of pre-synaptic membrane potential; voltage-dependent ion channel activity involved in regulation of presynaptic membrane potential; voltage-gated ion channel activity involved in regulation of pre-synaptic membrane potential
Parent terms: is a voltage-gated monoatomic ion channel activity
